Disease: Charcot-Marie-Tooth disease type 4H
Species: Drosophila melanogaster
Database: Alliance of Genome Resources disease annotations
Description: A Charcot-Marie-Tooth disease type 4 that has material basis in mutations in the gene encoding frabin (FGD4).
Identifier: DOID:0110192
Synonyms: Charcot-Marie-Tooth disease, autosomal recessive, type 4H; Charcot-Marie-Tooth disease, demyelinating, autosomal recessive, type 4H; Charcot-Marie-Tooth disease, demyelinating, type 4H; Charcot-Marie-Tooth neuropathy, type 4H; CMT4H; FGD4-RELATED CONDITION
Parent terms: is a Charcot-Marie-Tooth disease type 4; is a autosomal recessive disease
Evidence codes: IEA electronic annotation

Associated genes (1):
- RhoGEF4 (Rho guanine nucleotide exchange factor 4): implicated via orthology, IEA based on FGD4 (Hsa)
